MARK1 (microtubule affinity regulating kinase 1)
Homo sapiens, KEA3, STRING.bind library

Content: physical partners from STRING

Interacting proteins (11):
- CKAP5 (cytoskeleton associated protein 5)
- LRRK2 (leucine rich repeat kinase 2)
- MAP2K1 (mitogen-activated protein kinase kinase 1)
- MAP2K2 (mitogen-activated protein kinase kinase 2)
- SFN (stratifin)
- YWHAB (tyrosine 3-monooxygenase/tryptophan 5-monooxygenase activation protein beta)
- YWHAE (tyrosine 3-monooxygenase/tryptophan 5-monooxygenase activation protein epsilon)
- YWHAG (tyrosine 3-monooxygenase/tryptophan 5-monooxygenase activation protein gamma)
- YWHAH (tyrosine 3-monooxygenase/tryptophan 5-monooxygenase activation protein eta)
- YWHAQ (tyrosine 3-monooxygenase/tryptophan 5-monooxygenase activation protein theta)
- YWHAZ (tyrosine 3-monooxygenase/tryptophan 5-monooxygenase activation protein zeta)
